Organism: Mus musculus (genes given as human orthologs)
Source: Harmonizome dataset MPO Gene-Phenotype Associations
Set type: phenotype
Association: gene-phenotype associations from phenotyping studies of knockout mice
Measurement: association by various assays depending on phenotype

Genes (941):
ABCA1, ABCA12, ABCA3, ABCG1, ABL1, ACAN, ACE2, ACHE, ACKR3, ACVR2B, ADA, ADAM17, ADAMTS2, ADGRA2, ADGRF5, ADIPOQ, ADK, ADM, ADORA1, ADORA2A, ADORA3, ADRA2B, AFF4, AGRN, AHR,
AIRE, AK7, AKAP12, AKR1A1, ALDH1A2, ALDH1A3, ALPL, ALX1, AMPD3, ANGPT2, ANK3, ANKH, ANO1, ANP32B, AP3B1, APAF1, APOE, AQP1, AQP3, AQP5, ARHGAP5, ARID4A, ARIH2, ARSB, ASCL1,
ASH1L, ATF2, ATF3, ATF5, ATMIN, ATOH1, ATOX1, ATP1A2, ATP1A3, ATP2A1, ATP2A2, ATP7A, ATR, ATXN1L, B3GNT2, B4GALT1, BAG3, BAG6, BBS1, BBS4, BCL2, BCL6, BCLAF1, BDNF, BID,
BIN3, BLOC1S6, BMAL1, BMP5, BMP7, BMPER, BMPR2, BPIFA1, BPNT2, BRAF, BSG, C3AR1, C5, CACNA1A, CACNA1H, CACNA2D2, CADPS, CALCB, CAPRIN1, CARD11, CARM1, CASP3, CASP9, CAV1, CAV2,
CAVIN1, CAVIN2, CBS, CBY1, CC2D1A, CCDC39, CCDC40, CCKAR, CCN2, CCR1, CCR2, CCR3, CCR4, CD14, CD1D, CD300LF, CD44, CD47, CD72, CDK5, CDKN1C, CDKN2C, CDO1, CDON, CEBPA,
CEBPD, CEBPE, CEBPG, CELSR1, CELSR3, CEP290, CFC1, CFTR, CHD2, CHD7, CHL1, CHRD, CHRM1, CHRM2, CHRM3, CHRNA7, CHRNB2, CHRNE, CHRNG, CHST11, CHUK, CIC, CIROZ, CISD2, CISH,
CITED2, CLCA1, CLCN7, CLEC1B, CLEC4D, CLEC7A, CLIC5, CLIP3, CLP1, CMKLR1, CNGA2, COL11A1, COL1A1, COL27A1, COL2A1, COL3A1, COL4A1, COL5A2, COMMD3-BMI1, COX4I2, CPB2, CPLANE1, CRB3, CREB1, CREBBP,
CRH, CRHR1, CRK, CRLF2, CROCC, CRPPA, CSF2, CSF2RB, CSK, CSRP3, CTLA4, CTNNB1, CTNNBIP1, CTSA, CTSH, CTSK, CTTN, CUL7, CUX1, CXADR, CXCR2, CXCR3, CXCR4, CYBA, CYLD,
CYP1A2, CYP26B1, CYSLTR1, CYSLTR2, DACH1, DAND5, DAW1, DBNL, DBT, DBX1, DCBLD2, DCC, DCHS1, DEDD, DERL2, DGKD, DHCR7, DISP1, DKC1, DKK1, DLG1, DLX2, DLX5, DLX6, DMRT2,
DNAAF2, DNAAF3, DNAAF4, DNAH1, DNAH11, DNAH5, DNAI1, DNM1L, DOCK1, DOK7, DPCD, DPH1, DPPA4, DRC1, DRD2, DSCAM, DTX1, DUSP1, DVL3, DYNC2H1, E2F2, E2F3, E2F4, EBF2, ECEL1,
EDA, EDARADD, EDN2, EDNRA, EDNRB, EFEMP2, EFNB2, EFS, EGFR, EGLN1, EGR1, EGR2, EIF4E2, ELK3, ELN, ENG, ENTPD1, EP300, EPAS1, EPHA3, EPO, ERBB2, ERBB3, ERRFI1, ESR1,
ESR2, ETV5, EYA1, EYA3, F13A1, FAM20A, FAM20B, FAS, FASLG, FAT4, FBLN1, FBLN5, FBN1, FBXO45, FBXW8, FCGR2B, FEN1, FENDRR, FEZF1, FEZF2, FFAR2, FGF10, FGF18, FGF23, FGF9,
FGFR2, FGFR3, FGFRL1, FKBP1A, FKBP8, FLNA, FLNC, FOXC1, FOXC2, FOXD1, FOXF1, FOXG1, FOXJ1, FOXM1, FOXO3, FOXP2, FOXP3, FOXP4, FPR2, FRAS1, FREM1, FREM2, FST, FSTL1, FUT8,
FUZ, FXR1, FZD3, G3BP1, GAD1, GAK, GAS1, GATA1, GATA4, GBA1, GBE1, GDF1, GDF11, GFY, GIT1, GIT2, GJA1, GLCE, GLI2, GLI3, GLRA1, GLS, GNAS, GNB1, GPC3,
GPHN, GPI, GPR132, GPR4, GPRC5A, GRB10, GREM1, GRHL2, GRIN1, GRK5, GSC, GSN, GSX2, GTF2IRD1, GUCY1A1, GYS1, H2BC11, HAS3, HAT1, HAVCR1, HBEGF, HCK, HCRT, HEG1, HELLS,
HES1, HESX1, HEY2, HHAT, HHEX, HHIP, HIF1AN, HIF3A, HIKESHI, HLX, HMGB1, HMGN5, HMOX1, HMOX2, HNF4G, HOPX, HOXA1, HOXA3, HOXA5, HOXB2, HOXB4, HPRT1, HPS1, HS6ST1, HSD11B1,
HSPA5, HSPB8, HSPG2, HYAL1, HYDIN, ICAM2, ID1, IDS, IFNG, IFT140, IFT172, IFT25, IFT27, IFT74, IFT88, IGF1, IGF1R, IGF2R, IGHM, IGHMBP2, IHH, IKBKE, IKZF1, IL10, IL13,
IL13RA1, IL17RA, IL17RB, IL2, IL22, IL25, IL33, IL4, IL4R, IL5, IL6, ILF3, INPP5D, INPPL1, INSM1, INVS, ISL2, ITGA3, ITGA8, ITGA9, ITGB4, ITGB6, ITPA, IVNS1ABP, JAG2,
JAM3, JARID2, JMJD6, KAT2A, KCNA2, KCNE3, KCNJ2, KCNK5, KCNN3, KCNQ1OT1, KCNQ2, KDF1, KDM6A, KDM6B, KIF19, KIF1B, KIF27, KIF5A, KIF7, KIFAP3, KIT, KL, KLF2, KLF3, KLF7,
KMT5B, KRAS, KRT14, KY, LACTB2, LAMA5, LAMB3, LAMC1, LAMC2, LAT, LBR, LDB3, LDHA, LEFTY1, LEP, LEPR, LFNG, LGALS1, LGALS3, LGR5, LHX4, LILRB4, LIPA, LMF1, LMNA,
LMNB1, LMNB2, LMO7, LOX, LOXL1, LPAR2, LPAR4, LPCAT1, LPL, LRP2, LRP4, LRP6, LRRK2, LTA, LTB, LTB4R, LTBP4, LTC4S, LYST, LYZ, MADD, MAFB, MAN1A2, MAN2A1, MAP3K14,
MAPK6, MAPK8IP3, MARK2, MARVELD2, MCM2, MDFI, MECOM, MECP2, MED1, MEG3, MEGF8, MEIS1, MET, MEX3C, MGP, MGRN1, MIA3, MIR155, MIR223, MKKS, MKS1, MMP10, MMP14, MMP2, MMP9,
MMUT, MN1, MNS1, MNX1, MORF4L1, MRTFB, MSX1, MTAP, MTM1, MUC5B, MUSK, MYCBP2, MYCN, MYD88, MYF5, MYF6, MYH11, MYL11, MYOG, NABP2, NALCN, NCF1, NCKAP1L, NDFIP1, NDN,
NDST1, NDUFS4, NEDD4L, NEK6, NEK8, NELL1, NEU1, NEUROD1, NF1, NFE2L2, NFIB, NFKB1, NFKB2, NFKBIZ, NGFR, NIPAL3, NKX2-1, NKX2-3, NKX2-5, NKX2-8, NKX3-2, NME5, NME7, NMNAT2, NODAL,
NOG, NOL3, NOS1, NOS2, NOS3, NOX4, NPAS3, NPC1, NPC2, NPR1, NPR2, NPSR1, NPY1R, NPY2R, NR3C1, NRG1, NRP2, NTF3, NTRK2, NTRK3, NUBP1, NXNL2, ODAD2, ODAD3, OLIG2,
OLIG3, OR8A1, OSR1, OTX2, P2RX2, PAK1IP1, PAM, PANX1, PARL, PASK, PAX3, PAX6, PAX7, PAX9, PBRM1, PBX1, PBX3, PCMT1, PCSK5, PCSK6, PDGFA, PDGFB, PDGFC, PDGFRA, PDLIM7,
PDPN, PDS5A, PDS5B, PECAM1, PEX13, PEX5, PFDN1, PGAP1, PHF14, PHIP, PHOX2A, PHOX2B, PIKFYVE, PITX2, PITX3, PKD1, PKD1L1, PKD2, PKDCC, PKHD1, PLA2G15, PLA2G4A, PLAGL1, PLAT, PLAU,
PLAUR, PLG, PLOD3, PLVAP, PNPLA2, POLB, POR, POU3F1, PPARGC1A, PPME1, PRDM16, PRDX3, PRDX6, PRG2, PRKCQ, PRKDC, PRKN, PRKRA, PROP1, PROX1, PRRX1, PRX, PSAP, PSEN1, PSEN2,
PSKH1, PTGDR, PTGER2, PTGER4, PTGES3, PTGS1, PTGS2, PTH1R, PTHLH, PTK2, PTK7, PTPN11, PTPN22, PTPN6, PTPRC, PTX3, PURA, PYGO2, RAB38, RAF1, RAG1, RAG2, RAI1, RAPSN, RARA,
RARB, RARG, RASSF9, RC3H1, RC3H2, RDH10, REL, RELA, RELB, RET, RGN, RGS16, RGS3, RIOX2, RIPK4, RIPPLY2, RNF128, ROBO1, ROBO3, ROCK1, ROPN1L, ROR1, ROR2, RORA, RPGRIP1L,
RPL38, RSPO2, RUNX1, RUNX2, RUNX3, RXFP1, RXRA, RYR1, S1PR3, SAFB, SALL3, SATB2, SAV1, SC5D, SCARA5, SCG5, SCGB1A1, SCN10A, SCN2A, SCN8A, SCNN1A, SCNN1G, SCRIB, SEC23B, SEC24B,
SELENON, SERPINB1, SERPINB4, SERPINE1, SFN, SFTPA1, SFTPB, SFTPC, SFTPD, SGPL1, SH3BP2, SHARPIN, SHH, SIGLEC8, SIM2, SIRT1, SIX1, SIX3, SKOR2, SLC12A5, SLC17A6, SLC23A2, SLC27A4, SLC2A10, SLC32A1,
SLC35C1, SLC5A3, SLC5A7, SLC6A9, SLIT3, SMAD9, SMPD1, SMPD3, SNAP25, SNORD50A, SNORD50B, SNX5, SOCS1, SOCS2, SOX10, SOX11, SOX2, SOX4, SOX5, SOX6, SOX9, SP3, SP6, SP7, SP8,
SPDEF, SPEF2, SPEG, SPP1, SPRED1, SPTA1, SSR3, SSTR4, STAT6, STIM1, STK11, STK36, STK40, STXBP2, SUCO, SULF2, SYK, SYNE1, TAB1, TACR1, TANK, TBC1D32, TBCE, TBX1, TBX18,
TBX21, TBX22, TBXA2R, TCF15, TCF21, TCOF1, TEKT2, TFAP2B, TGFB1, TGFB2, TGFB3, TGFBR1, TGFBR2, TH, THBD, THBS1, THRB, THY1, TIE1, TIMP1, TIMP3, TIPE2, TK1, TLR2, TLR3,
TLR4, TLR5, TLX3, TMEM38B, TMTC3, TNF, TNFAIP6, TNFRSF11A, TNFRSF1A, TNFRSF1B, TNNI3, TNS3, TOM1L2, TOMM5, TOP2B, TOP3B, TP53, TP63, TP73, TPH1, TPH2, TPP1, TRAF3IP2, TRAF4, TREX1,
TRIM71, TRIP11, TRPA1, TRPC2, TRPS1, TRPV4, TSHZ1, TSHZ3, TSLP, TTC8, TTL, TTLL1, TUBB2B, TUBB3, TWSG1, UACA, ULK4, UNC13A, UNCX, USP25, VANGL2, VDAC3, VEGFA, VIP, WDPCP,
WDR35, WNT2, WNT5A, WNT7B, WT1, WWTR1, XRCC2, YBX1, YY1, ZAP70, ZEB1, ZFAND5, ZFPM2, ZIC3, ZNF148, ZNF423

Gene list: respiratory system phenotype
Link: http://www.informatics.jax.org/searches/Phat.cgi?id=MP:0005388
